Organism: Homo sapiens
Source: Enrichr library BioPlex 2017
Set type: proteins that physically interact with the named protein or belong to its complex
Resource: http://bioplex.hms.harvard.edu/

Genes (14):
DDX41, HDAC1, ING2, LACC1, MDK, MIER2, MXD1, MXD3, PHF23, RBBP7, SINHCAF, SUDS3, TFAP4, ZNF704

Set: SIN3A
